Organism: Homo sapiens
Source: DisGeNET, all sources
Class: Disease or Syndrome

Score 0.1 to 0.3 (5):
SLC12A3 CUL3 KLHL3 WNK1 WNK4

Score below 0.1, mostly text-mined (17):
REN STK24 OSR1 SLC12A1 CFTR GABPA KCNMA1 NFE2L2 PRKN SLC26A4 MED7 RAPGEF5 KLHL2 STK39 TRPV5 MUL1 CBLL2

Disease: Hyperkalemic Mineralocorticoid Resistance
UMLS: C4288936
